Organism: Homo sapiens
Source: miEAA, GO Annotations indirect mature

microRNAs (34):
- hsa-miR-4668-5p
- hsa-miR-4650-3p
- hsa-miR-605-3p
- hsa-miR-4667-3p
- hsa-miR-6875-3p
- hsa-miR-615-3p
- hsa-miR-1277-3p
- hsa-miR-136-5p
- hsa-miR-3605-5p
- hsa-miR-1470
- hsa-miR-2392
- hsa-miR-5004-5p
- hsa-miR-204-3p
- hsa-miR-4298
- hsa-miR-3910
- hsa-miR-877-3p
- hsa-miR-25-3p
- hsa-miR-484
- hsa-miR-26b-5p
- hsa-miR-642a-5p
- hsa-miR-3154
- hsa-miR-100-5p
- hsa-miR-6739-5p
- hsa-miR-6894-5p
- hsa-miR-1193
- hsa-miR-885-5p
- hsa-miR-6733-5p
- hsa-let-7b-5p
- hsa-miR-4451
- hsa-miR-3529-5p
- hsa-let-7e-5p
- hsa-miR-379-5p
- hsa-miR-3153
- hsa-miR-4646-5p

microRNA set: tRNA (guanine-N7)-methylation (GO:0106004)
